negative regulation of fat cell proliferation
Sus scrofa, Gene Ontology annotations

Any process that stops or decreases the rate or extent of fat cell proliferation.

Identifier: GO:0070345
Synonyms: down regulation of fat cell proliferation; down-regulation of fat cell proliferation; downregulation of fat cell proliferation; negative regulation of adipocyte proliferation; negative regulation of adipose cell proliferation
Parent terms: is a negative regulation of cell population proliferation; is a regulation of fat cell proliferation
Regulates: negatively regulates fat cell proliferation
Aspect: biological process
Evidence codes: IEA electronic annotation

Genes annotated directly: involved in, IEA (4):
- E2F1 (E2F transcription factor 1)
- E2F3 (E2F transcription factor 3)
- TFDP1 (transcription factor Dp-1)
- TREM2 (triggering receptor expressed on myeloid cells 2)
